Organism: Homo sapiens
Source: Enrichr library Rummagene transcription factors
Set type: gene sets mined from supplementary tables of open-access papers
Resource: https://rummagene.com/

Genes (47):
WDR59 ATRNL1 ST6GALNAC5 ZBTB39 CEP350 RFESD MAX TRANK1 LHFPL2 NDUFA6 GGT7 ZFP14 NDUFS1 PDE3B DNAJC9 FOXN4 CPT1A PKN3 HM13 CASP8AP2 SEC31B PRMT5 THEMIS2 PPP6R2 OSBP
GJD2 CORO1C MME PTP4A2 ZKSCAN8 PINX1 SLC75A1 H1-4 TARBP2 DNM3 DYRK1A SEMA5A ODAD4 FFAR3 CCDC90B SCRIB HNRNPA3 RPP30 GPR42 EDN3 AKAP4 SPATA18

Gene set: PMC9691391-7945884.f3.pdf-76-ENSG00000165030 NFIL3
Study: PMC9691391
